Organism: Mus musculus
Source: Gene Ontology annotations
Aspect: biological process
Further genes annotated only to more specific terms: 579
Evidence codes: IDA direct assay; IMP mutant phenotype; ISO sequence orthology

Genes annotated directly (3):
- Atg10 (autophagy related 10): acts upstream of or within, IDA PMID:12482611; IDA PMID:12890687
- Atg7 (autophagy related 7): acts upstream of or within, IDA PMID:12482611; ISO PMID:12890687
- Nupr1 (nuclear protein transcription regulator 1): acts upstream of or within, IMP PMID:19723804

Genes annotated directly: involved in, ISO (12):
- Aspscr1 (ASPSCR1 tether for SLC2A4, UBX domain containing)
- Cntf (ciliary neurotrophic factor)
- Hdac2 (histone deacetylase 2)
- Hsf1 (heat shock factor 1)
- Il15 (interleukin 15)
- Il24 (interleukin 24)
- Lep (leptin)
- Nelfa (negative elongation factor complex member A, Whsc2)
- Nelfe (negative elongation factor complex member E, Rdbp)
- Osbp (oxysterol binding protein)
- Ptger4 (prostaglandin E receptor 4 (subtype EP4))
- Trim23 (tripartite motif-containing 23)

GO term: positive regulation of protein modification process
Any process that activates or increases the frequency, rate or extent of the covalent alteration of one or more amino acid residues within a protein.
Identifier: GO:0031401
Synonyms: up regulation of protein modification; up-regulation of protein modification; upregulation of protein modification
Parent terms: is a regulation of protein modification process; is a positive regulation of protein metabolic process
Regulates: positively regulates protein modification process
Child terms with annotated genes: positive regulation of protein phosphorylation (447); positive regulation of protein deacetylation (6); positive regulation of post-translational protein modification (136); positive regulation of protein acetylation (10); positive regulation of protein lipidation (4); positive regulation of protein geranylgeranylation (1)
